Pathway: Serotonin Neurotransmitter Release Cycle
Species: Rattus norvegicus
Database: Reactome, Enrichment Map gene sets
Identifier: R-RNO-181429.1
Note: members projected from human orthologs

Genes (18):
Tspoap1, Rims1, Stxbp1, Unc13b, Cplx1, Syt1, Ppfia3, Syn1, Syn2, Slc18a2, Ppfia2, Syn3, Stx1a, Ppfia4, Vamp2, Rab3a, Snap25, Ppfia1
